# NHSL2

Organism: Homo sapiens
Source: miEAA, NPInter mature

microRNAs (2):
- hsa-miR-183-3p
- hsa-miR-577
